LYZ
Homo sapiens, Harmonizome dataset NURSA Protein-Protein Interactions

lysozyme. This gene encodes human lysozyme, whose natural substrate is the bacterial cell wall peptidoglycan (cleaving the beta[1-4]glycosidic linkages between N-acetylmuramic acid and N-acetylglucosamine). Lysozyme is one of the antimicrobial agents found in human milk, and is also present in spleen, lung, kidney, white blood cells, plasma, saliva, and tears. The protein has antibacterial activity against a number of bacterial species. Missense mutations in this gene have been identified in heritable renal amyloidosis. [provided by RefSeq, Oct 2014] (NCBI Entrez Gene Database, 4069)

Link: http://www.ncbi.nlm.nih.gov/gene/4069
Set type: interacting protein
Association: protein-protein associations by co-occurrence of proteins in complexes recovered using IP-MS
Measurement: protein complex by immuno-precipitation followed by mass spectrometry

Genes (3):
LCN1, EEF1B2, LTF
